Structure: embryonic primordium of adult anterior midgut
Species: Drosophila melanogaster
Database: Alliance of Genome Resources curated wild-type expression
Description: An embryonic primordium that consists of the progenitors of the adult anterior midgut from the time of their segregation from the anterior midgut inclusive primordium during late embryonic stage 11 and early stage 12 until they intercalate into the anterior midgut epithelium during stage 15.
Identifier: FBbt:00017028
Synonyms: adult anterior midgut primordium
Parent terms: is a developing embryonic structure; is a midgut primordium; is a anterior endoderm derivative; part of late extended germ band embryo

Genes expressed here (4):
- insc (inscuteable): (embryonic stage 11, RNA in situ); (embryonic stage 12, RNA in situ)
- nerfin-1 (nervous fingers 1): (embryonic stage 11, RNA in situ); (embryonic stage 12, RNA in situ)
- ase (asense): (embryonic stage 11, RNA in situ); (embryonic stage 12, RNA in situ)
- Bap111 (Brahma associated protein 111kD): (embryonic stage 12, RNA in situ); (embryonic stage 11, RNA in situ)
